GO term: nuclear mRNA surveillance of mRNA 3'-end processing
Species: Aspergillus nidulans FGSC A4
Database: Gene Ontology annotations
Description: The set of processes involved in identifying and degrading mRNAs with incorrectly formed 3'-ends within the nucleus.
Identifier: GO:0071031
Synonyms: nuclear mRNA catabolic process of mRNA with aberrant 3'-ends; nuclear mRNA quality control of mRNAs with aberrant 3'-ends
Parent terms: is a nuclear mRNA surveillance
Aspect: biological process
Evidence codes: IBA biological aspect of ancestor; IEA electronic annotation

Genes annotated directly (3):
- ANIA_01944 (zinc knuckle domain protein): involved in, IBA
- ANIA_03657 (exosome catalytic subunit DIS3): involved in, IBA
- ANIA_03812 (exosome non-catalytic core subunit SKI6): involved in, IEA
